Arteriovenous Malformation MP:0006093
Mus musculus, Enrichr library MGI Mammalian Phenotype Level 4 2024

Set type: genes associated with a phenotype
Resource: http://www.informatics.jax.org/

Genes (14):
Bmp10, Mgp, Slc20a2, Tmem100, Rbpj, Acvrl1, Gdf2, Myo9a, Dll4, Actn4, Prrc2b, Col4a2, Fut8, Chtop
